Gene set: REST_HepG2_hg19_1
Species: Homo sapiens
Database: Harmonizome dataset ENCODE Transcription Factor Binding Site Profiles
Set type: transcription factor binding site profile
Association: gene-transcription factor binding site profile associations by binding of transcription factor near transcription start site of gene in cell line
Measurement: transcription factor DNA-binding by ChIP-seq

Genes (570):
CNGA3 STMN2 P2RX5-TAX1BP3 TMTC1 OR1E1 ABLIM2 SCN2A TMEM151B GRIA2 DYNLL2 TKT TIGD3 PDE6D RELL2 AKAIN1 OR2Z1 MELTF RABGAP1 HCN3 SARM1 MPHOSPH10 NPM2 SLC26A4 RPH3A TMED2
CRH MMP24 SCGN LHX3 CARMIL3 RUNDC3A TMEM229A PTPRR DBX1 CACNG3 TMEM196 CRTC1 ONECUT2 GCM2 ANKHD1 AP3B2 CALCOCO2 CASKIN2 OLMALINC TUBGCP4 RNF213 SNAP25 NABP2 CHRNB2 VSX1
SYT4 SLC25A13 XKR7 GABRA1 PAQR4 YIF1A ACSL6 LRIT2 S1PR4 NIM1K GABRD SST SCAP PTPRN UNC13A TNFAIP2 LINC00485 TRMT61A GABRB3 CACNA1B CPNE9 MIR1253 BRSK2 TMEM145 GRIN2A
LAMP5 ZFAND2A CYP51A1 MIR3649 TMEM121B FERD3L ACTA1 SNORD70 NRIP1 HTR1A ZCCHC14 LIPG TMEM43 RGL4 FDFT1 PCSK1 PENK INSM2 DPYSL4 MIR7-3HG DPP10 SLC68A1 PLEKHF1 CELSR3 CADPS
GDF6 PPM1N CX3CL1 CTXN2 RAB39A OSER1 LOC200726 SNTG1 SRRM3 CPLX1 DIRAS1 KCNK12 C2CD3 KCNH8 MIR3648-1 KRTAP4-9 MIR941-2 MIR4672 RFX4 CAMK2N2 CEMIP MIR132 SREBF2 SYP LIMD2
ANKRD13B PPME1 HBA2 HAUS7 PPM1L RAMP2 SCRT2 AZI2 BICDL1 CTNNA2 SYT14 LRP11 CRYBA2 DDX39B RBM45 DDX25 MANEAL KCNC2 PCLO BSN NEFM NTSR2 EPC2 MIR7-3 TNR
CPNE4 PODXL2 OPRM1 CHGB PRG3 TTLL11 MIR124-3 FBXL15 GRM5 MIR941-4 CAMKV GPR35 ZNF440 SLC38A12 FSTL4 MEIS3P1 PEX5L ENOSF1 SYN1 NPTXR EXOSC3 CABP1 NEUROD4 GABRG2 GRID1
KRT86 TRIM67 ORM1 REST GRIN1 ELAVL2 SEPHS1 DKK3 VSTM2L SNORD88A CASD1 ANKHD1-EIF4EBP3 ACSS2 VSIG10L ASPHD1 GRM1 GPR158 PPM1E MTCL3 ELAVL3 CDK5R1 MCM3AP-AS1 FAM78B SEZ6 SLC35F1
ALK NOL3 NPPA ZDHHC8BP CATSPERZ PLBD2 DPYSL2 NENF PRLHR CKMT1A HES3 SMPD3 CNTNAP2 CDH2 TRPV1 KCNH4 ERH GLRA1 ST8SIA3 HCN2 HNF1A CALB1 CELF4 ENOX1 TMEM181
NAT8B SYNDIG1L NTPCR PPFIA3 SLC8A2 C19orf73 NELFB SCN3B DRD2 HMGCR MAPK8IP1 FSTL5 NPAS4 GRIN3A PLEKHH3 LETMD1 CPLX3 CKMT1B TSEN54 EPHA10 CYP26A1 CYB5R4 TPH2 MSMO1 MIR1257
CHCHD4 LHFPL5 C8orf82 AMER3 KMT2A HDAC3 LOC730101 UNC80 UCN OR1E2 SYT5 TAOK3 LHFPL4 CYP4F35P FBLL1 STXBP5L HRH3 ORM2 L1CAM ARMC5 CARTPT GPRIN1 MIR212 GPR78 CBLN1
PCDHGA4 LHX1 ANKRD37 ROBO3 ZNF688 SLCO1C1 PCDH8 CENPB SPAG9 ABCB6 NCDN POU4F3 KLHL35 IDI1 SQLE GNG4 CHKA VTRNA1-3 CHRNA2 MAPK7 SYNJ1 RGS7 KCNS2 HSD17B7 PCDHA8
GRM4 AGPAT5 SLC5A1 DAPK3 NMNAT2 STMN3 NPPB VWC2L TMEM198 H1-4 DENND6B CREG2 QTRT1 SNORD88B HHATL ACVR1 ACY3 SLC35F4 ASCL4 SLC6A5 FOXN4 VSTM2A FAM226B CDH22 GUCY1A2
PCSK1N PRMT8 KCNH6 GDAP1L1 ATP6V1B2 MAPK11 GOLGA7B TTC9B DRD3 POU3F1 MARCHF4 POU4F2 BPIFA4P ELOVL2 MIR1224 LOC100129518 PECR MVD MGAT5B JAK1 KCNK3 DDI1 VTRNA1-1 RAB11FIP4 SEZ6L2
SPIRE2 RAB37 OTOP3 C2CD4A ART4 FSAF1 RIC3 LSS MIR941-1 PHYHIPL PCDHA2 GABARAPL2 GLRA3 LRRC24 PARD6A HCN1 BARHL1 BSN-DT INA SLC39A3 GFI1B MYO1A CEP15 MADD SEC11C
PDZD8 CNTNAP5 NMS TRIQK FGF12 OGDHL PDE2A NRSN1 DNMT3A ANXA5 TRPC7 RARRES2 NALF2 GDAP1 MIR941-3 VIL1 KCNB1 OR1I1 SLITRK1 LBX2 KCNC1 PRUNE2 TAOK1 CYP4F29P SNX1
PLA2G4C NEFH LOC729911 VIP ZSCAN4 NRXN1 IQSEC3 GSX1 TFDP1 PTPRN2 CELF6 NSG2 CBLN4 CDKN2B MIR1282 GABBR2 NR6A1 FDPS HS3ST2 ABHD2 ANK1 GJD2 MBP MIR133B DISP3
PAXBP1-AS1 NYAP2 RNF13 BDNF GAD2 SEC14L5 CHGA SCRT1 CHPF CACNG2 CYP27C1 SCG2 NXPH1 RIMS2 FBXL16 MATCAP1 GRM2 ACTL6B MT1DP HTR5A ZNF579 PCDHA13 DISP2 SVOP TUBB2A
GHSR ZNF79 ZSWIM5 PSD BEGAIN DNER P2RX5 B9D1 MIR3687-1 TNFRSF14 GPS2 ATP6V0A1 SEZ6L IL17F GLRA2 TMEM179 TEDC2 SLC17A6 FAM226A NLRP6 PRSS45P XKR4 CPLX2 SLC39A9 FAM24A
LRP3 ANKRD34C NAT9 NPDC1 HBQ1 CDC42EP2 RAB3C SLC7A14 LGR5 CEACAM5 HMGN2 BSX RTN2 PCSK2 DIABLO GNPAT NMBR HES1 TBC1D30 TFDP3 VGF MAPK8IP2 ADO COL5A3 CELF3
CLDN4 RESP18 ADCYAP1 DPH2 KIAA0319L MIR4523 ZNF768 IKBKG SRRM4 PHKG2 HPCA ZSWIM8 BBC3 HMGCS1 PNMA2 NELFA H2BC5 GPR6 PCDHA12 ACAT2 ACD SYT6 MIR184 RIMKLA SF1
PTPRT MIR124-2 ZNF197 OLFM3 SKOR1 CRMP1 MCEE GJA10 MOSMO GALNT9 TMEM169 PUS3 ZG16B ECSIT PCDHA5 GNAO1-AS1 DUT CHAT BRINP1 CA10 FGD2 CRB2 ZNF23 KRT33A SCN1A
AGO1 CLVS1 MARCHF11 QSOX2 CNRIP1 SCG3 BMF CLEC10A IPO13 TRIM9 SCHIP1 RXFP3 FGF18 SUV39H2 PHF14 ZSCAN29 HSD17B7P2 SLC35G2 BEX1 SCAMP5
